GO term: telomere capping
Species: Candida parapsilosis CDC317
Database: Gene Ontology annotations
Description: A process in which telomeres are protected from degradation and fusion, thereby ensuring chromosome stability by protecting the ends from both degradation and from being recognized as damaged DNA. May be mediated by specific single- or double-stranded telomeric DNA binding proteins.
Identifier: GO:0016233
Synonyms: telomere end protection
Parent terms: is a telomere maintenance
Aspect: biological process
Evidence codes: IEA electronic annotation

Genes annotated directly (1):
- TEN1 (Ten1p): acts upstream of or within, IEA
